phenindione
Homo sapiens, DSigDB

Evidence: approved drug, ChEMBL activity

Targets (1):
- EHMT2 (euchromatic histone lysine methyltransferase 2): Potency 35481.3 nM
